microRNA set: Pcgf2
Species: Mus musculus
Database: miEAA, miRTarBase mature

microRNAs (8):
mmu-miR-466f-3p, mmu-miR-3074-5p, mmu-miR-466i-3p, mmu-miR-329-3p, mmu-miR-691, mmu-miR-362-3p, mmu-miR-466o-3p, mmu-miR-466m-3p
